PRKD1 (protein kinase D1)
Homo sapiens, KEA3, PhosphoSitePlus 2021 library

Content: substrates from PhosphoSitePlus

Substrates (48):
- ARFIP1 (ARF interacting protein 1)
- CTNNB1 (catenin beta 1)
- TCAP (titin-cap)
- KCNH2 (potassium voltage-gated channel subfamily H member 2)
- PTRH2 (peptidyl-tRNA hydrolase 2)
- SPHK2 (sphingosine kinase 2)
- KAT7 (lysine acetyltransferase 7)
- RTKN (rhotekin)
- SACK1G (scaffolding CK1 anchoring protein G)
- MBP (myelin basic protein)
- CFL1 (cofilin 1)
- HDAC7 (histone deacetylase 7)
- AKT1 (AKT serine/threonine kinase 1)
- PI4KB (phosphatidylinositol 4-kinase beta)
- TFAP2A (transcription factor AP-2 alpha)
- OSBP (oxysterol binding protein)
- BAD (BCL2 associated agonist of cell death)
- CACNA1C (calcium voltage-gated channel subunit alpha1 C)
- MYBPC3 (myosin binding protein C3)
- CREB1 (cAMP responsive element binding protein 1)
- DNM1L (dynamin 1L)
- VASP (vasodilator stimulated phosphoprotein)
- TLR5 (toll like receptor 5)
- AP2B1 (adaptor related protein complex 2 subunit beta 1)
- SSH1 (slingshot protein phosphatase 1)
- ITGB4 (integrin subunit beta 4)
- RIN1 (Ras and Rab interactor 1)
- TLR4 (toll like receptor 4)
- MARK2 (microtubule affinity regulating kinase 2)
- RABEP1 (rabaptin, RAB GTPase binding effector protein 1)
- MAP4K1 (mitogen-activated protein kinase kinase kinase kinase 1)
- PAK4 (p21 (RAC1) activated kinase 4)
- ATP7B (ATPase copper transporting beta)
- PIK3R1 (phosphoinositide-3-kinase regulatory subunit 1)
- HSPB6 (heat shock protein family B (small) member 6)
- HDAC5 (histone deacetylase 5)
- JUN (Jun proto-oncogene, AP-1 transcription factor subunit)
- REM1 (RRAD and GEM like GTPase 1)
- PPP1R14A (protein phosphatase 1 regulatory inhibitor subunit 14A)
- HSPB1 (heat shock protein family B (small) member 1)
- MAP3K5 (mitogen-activated protein kinase kinase kinase 5)
- DLC1 (DLC1 Rho GTPase activating protein)
- CTTN (cortactin)
- PIP5K1C (phosphatidylinositol-4-phosphate 5-kinase type 1 gamma)
- PIP4K2A (phosphatidylinositol-5-phosphate 4-kinase type 2 alpha)
- CERT1 (ceramide transporter 1)
- SNAI1 (snail family transcriptional repressor 1)
- PRKD1 (protein kinase D1)
